Organism: Caenorhabditis elegans
Source: Alliance of Genome Resources disease annotations
Evidence codes: IEA electronic annotation

Associated genes (1):
- ercc-1 (ERCC1-like central domain-containing protein): implicated via orthology, IEA based on ERCC1 (Hsa)

Disease: cerebrooculofacioskeletal syndrome 4
A cerebrooculofacioskeletal syndrome that has material basis in homozygous or compound heterozygous mutation in the ERCC1 gene on chromosome 19q13.
Identifier: DOID:0080914
Synonyms: COFS4; ERCC1-related condition; ERCC1-RELATED DISORDERS
Parent terms: is a cerebrooculofacioskeletal syndrome; is a arthrogryposis multiplex congenita; is a intellectual disability; is a cataract; is a Craniofacial Abnormalities
